microRNA set: amyloid precursor protein catabolic process (GO:0042987)
Species: Mus musculus
Database: miEAA, GO Annotations indirect mature

microRNAs (62):
- mmu-let-7b-5p
- mmu-miR-1195
- mmu-miR-124-3p
- mmu-miR-125a-5p
- mmu-miR-125b-5p
- mmu-miR-126a-3p
- mmu-miR-129-5p
- mmu-miR-136-5p
- mmu-miR-142a-5p
- mmu-miR-148a-3p
- mmu-miR-148b-3p
- mmu-miR-149-5p
- mmu-miR-152-3p
- mmu-miR-15a-5p
- mmu-miR-17-5p
- mmu-miR-181a-5p
- mmu-miR-186-5p
- mmu-miR-195a-5p
- mmu-miR-1971
- mmu-miR-1981-5p
- mmu-miR-199a-5p
- mmu-miR-19b-3p
- mmu-miR-204-5p
- mmu-miR-211-5p
- mmu-miR-24-3p
- mmu-miR-297a-5p
- mmu-miR-298-5p
- mmu-miR-29a-3p
- mmu-miR-29b-3p
- mmu-miR-29c-3p
- mmu-miR-301b-3p
- mmu-miR-3089-5p
- mmu-miR-30e-5p
- mmu-miR-3108-5p
- mmu-miR-324-3p
- mmu-miR-328-3p
- mmu-miR-33-5p
- mmu-miR-338-5p
- mmu-miR-339-5p
- mmu-miR-340-5p
- mmu-miR-343
- mmu-miR-3471
- mmu-miR-3473c
- mmu-miR-351-5p
- mmu-miR-362-5p
- mmu-miR-377-3p
- mmu-miR-3970
- mmu-miR-466f-3p
- mmu-miR-466m-3p
- mmu-miR-466o-3p
- mmu-miR-466q
- mmu-miR-467f
- mmu-miR-5124a
- mmu-miR-541-5p
- mmu-miR-669c-3p
- mmu-miR-669f-3p
- mmu-miR-672-3p
- mmu-miR-692
- mmu-miR-758-3p
- mmu-miR-7b-5p
- mmu-miR-874-3p
- mmu-miR-9-5p
